# srcdependent

Organism: Homo sapiens
Source: Harmonizome dataset GeneRIF Biological Term Annotations
Set type: biological term
Association: gene-biological term associations from literature-supported statements describing functions of genes
Measurement: association by literature curation

Genes (62):
- MAP2K2 (mitogen-activated protein kinase kinase 2)
- ROCK1 (Rho associated coiled-coil containing protein kinase 1)
- DEFB4A (defensin beta 4A)
- ITGB1 (integrin subunit beta 1)
- RASAL1 (RAS protein activator like 1)
- EZR (ezrin)
- IGF1 (insulin like growth factor 1)
- FGFR1 (fibroblast growth factor receptor 1)
- RASGRP1 (RAS guanyl releasing protein 1)
- IL2 (interleukin 2)
- RAC1 (Rac family small GTPase 1)
- CCL2 (C-C motif chemokine ligand 2)
- MAPK3 (mitogen-activated protein kinase 3)
- ITGA2 (integrin subunit alpha 2)
- PTK2 (protein tyrosine kinase 2)
- MAP2K1 (mitogen-activated protein kinase kinase 1)
- PLCG1 (phospholipase C gamma 1)
- PKP3 (plakophilin 3)
- DDR1 (discoidin domain receptor tyrosine kinase 1)
- PDGFRA (platelet derived growth factor receptor alpha)
- CLDN1 (claudin 1)
- PDGFB (platelet derived growth factor subunit B)
- HSP90AA1 (heat shock protein 90 alpha family class A member 1)
- CAV1 (caveolin 1)
- VEGFA (vascular endothelial growth factor A)
- FAS (Fas cell surface death receptor)
- F7 (coagulation factor VII)
- MAP3K11 (mitogen-activated protein kinase kinase kinase 11)
- SRC (SRC proto-oncogene, non-receptor tyrosine kinase)
- PDGFRB (platelet derived growth factor receptor beta)
- RAP1A (RAP1A, member of RAS oncogene family)
- FHOD1 (formin homology 2 domain containing 1)
- FLT1 (fms related receptor tyrosine kinase 1)
- EGF (epidermal growth factor)
- AKT1 (AKT serine/threonine kinase 1)
- ACTB (actin beta)
- CD82 (CD82 molecule)
- LYN (LYN proto-oncogene, Src family tyrosine kinase)
- PIK3R1 (phosphoinositide-3-kinase regulatory subunit 1)
- SH3PXD2A (SH3 and PX domains 2A)
- HIF1A (hypoxia inducible factor 1 subunit alpha)
- DOK6 (docking protein 6)
- PTK2B (protein tyrosine kinase 2 beta)
- DSG3 (desmoglein 3)
- MAPK1 (mitogen-activated protein kinase 1)
- TRIP6 (thyroid hormone receptor interactor 6)
- CSF1R (colony stimulating factor 1 receptor)
- RAP1GAP (RAP1 GTPase activating protein)
- KRAS (KRas proto-oncogene, GTPase)
- CXCL8 (C-X-C motif chemokine ligand 8)
- ERBB2 (erb-b2 receptor tyrosine kinase 2)
- MAP3K12 (mitogen-activated protein kinase kinase kinase 12)
- MAP3K10 (mitogen-activated protein kinase kinase kinase 10)
- MUC5AC (mucin 5AC, oligomeric mucus/gel-forming)
- HCK (HCK proto-oncogene, Src family tyrosine kinase)
- EGFR (epidermal growth factor receptor)
- STAT3 (signal transducer and activator of transcription 3)
- RET (ret proto-oncogene)
- RPS6KA3 (ribosomal protein S6 kinase A3)
- GALNT1 (polypeptide N-acetylgalactosaminyltransferase 1)
- NOS3 (nitric oxide synthase 3)
- CREBBP (CREB binding lysine acetyltransferase)
